# UNC5CL

Organism: Homo sapiens
Source: Enrichr library BioPlex 2017
Set type: proteins that physically interact with the named protein or belong to its complex
Resource: http://bioplex.hms.harvard.edu/

Genes (13):
BICD2, CHEK1, CHORDC1, DDRGK1, FLVCR1, IGF1R, INSR, KDM8, LRRC41, NUMB, NUMBL, POM121, USP22
